# essential hypertension

Organism: Mus musculus
Source: Alliance of Genome Resources disease annotations
Evidence codes: IEA electronic annotation; TAS traceable author statement

A hypertension with no known cause. It is the most common type of hypertension.

Associated genes (46):
- Cat (catalase): implicated via orthology, IEA based on CAT (Hsa)
- Ptgis (prostaglandin I2 (prostacyclin) synthase): implicated via orthology, IEA based on PTGIS (Hsa)
- Cyp3a41a (cytochrome P450, family 3, subfamily a, polypeptide 41A): implicated via orthology, IEA based on CYP3A5 (Hsa)
- Npr2 (natriuretic peptide receptor 2): implicated via orthology, IEA based on NPR2 (Hsa)
- Rnls (renalase, FAD-dependent amine oxidase): implicated via orthology, IEA based on RNLS (Hsa)
- Add1 (adducin 1): implicated via orthology, IEA based on ADD1 (Hsa)
- Rarres2 (retinoic acid receptor responder (tazarotene induced) 2): marker via orthology, IEA based on RARRES2 (Hsa)
- Cyp3a11 (cytochrome P450, family 3, subfamily a, polypeptide 11): implicated via orthology, IEA based on CYP3A5 (Hsa)
- Agtr1b (angiotensin II receptor, type 1b): implicated via orthology, IEA based on AGTR1 (Hsa)
- Agtr1a (angiotensin II receptor, type 1a): implicated via orthology, IEA based on AGTR1 (Hsa)
- Cyp3a16 (cytochrome P450, family 3, subfamily a, polypeptide 16): implicated via orthology, IEA based on CYP3A5 (Hsa)
- Timd6 (T cell immunoglobulin and mucin domain containing 6): marker via orthology, IEA based on HAVCR1 (Hsa)
- Nppb (natriuretic peptide type B): marker via orthology, IEA based on NPPB (Hsa)
- Cyp3a41b (cytochrome P450, family 3, subfamily a, polypeptide 41B): implicated via orthology, IEA based on CYP3A5 (Hsa)
- Sbf1 (SET binding factor 1): implicated via orthology, IEA based on Sbf1 (Rno)
- Timd2 (T cell immunoglobulin and mucin domain containing 2): marker via orthology, IEA based on HAVCR1 (Hsa)
- Phactr1 (phosphatase and actin regulator 1): implicated via orthology, IEA based on PHACTR1 (Hsa)
- Cdk7 (cyclin dependent kinase 7): implicated via orthology, IEA based on KIN28 (Sce)
- Slc12a3 (solute carrier family 12, member 3): implicated via orthology, IEA based on SLC12A3 (Hsa)
- Nos3 (nitric oxide synthase 3, endothelial cell): implicated, TAS (Nos3<tm1Plh>) PMID:7545787; TAS (Nos3<tm1Unc>) PMID:11457755; TAS (Nos3<tm1Gdk>) PMID:9468189 | implicated via orthology, IEA based on NOS3 (Hsa)
- Grk4 (G protein-coupled receptor kinase 4): implicated via orthology, IEA based on GRK4 (Hsa)
- Havcr1 (hepatitis A virus cellular receptor 1): marker via orthology, IEA based on HAVCR1 (Hsa)
- Acsm3 (acyl-CoA synthetase medium-chain family member 3): implicated via orthology, IEA based on ACSM3 (Hsa)
- Atp5pf (ATP synthase peripheral stalk subunit F6): marker via orthology, IEA based on ATP5PF (Hsa)
- Timd5 (T cell immunoglobulin and mucin domain containing 5): marker via orthology, IEA based on HAVCR1 (Hsa)
- Fto (FTO alpha-ketoglutarate dependent dioxygenase): implicated via orthology, IEA based on FTO (Hsa)
- Cyp3a25 (cytochrome P450, family 3, subfamily a, polypeptide 25): implicated via orthology, IEA based on CYP3A5 (Hsa)
- Ren2 (renin 2 tandem duplication of Ren1): implicated via orthology, IEA based on REN (Hsa)
- Eln (elastin): implicated, TAS (Eln<tm1Dyl>) PMID:14597767
- Atp1b1 (ATPase, Na+/K+ transporting, beta 1 polypeptide): implicated via orthology, IEA based on ATP1B1 (Hsa)
- Gnb3 (guanine nucleotide binding protein (G protein), beta 3): implicated via orthology, IEA based on GNB3 (Hsa)
- Gata5 (GATA binding protein 5): implicated, TAS (Gata5<tm1.2Nemr>) PMID:26617239
- Fgfr2 (fibroblast growth factor receptor 2): marker via orthology, IEA based on Fgfr2 (Rno)
- Atp2a2 (ATPase, Ca++ transporting, cardiac muscle, slow twitch 2): implicated via orthology, IEA based on ATP2A2 (Hsa)
- Mir126a (microRNA 126a): marker via orthology, IEA based on MIR126 (Hsa)
- Nos2 (nitric oxide synthase 2, inducible): implicated via orthology, IEA based on NOS2 (Hsa)
- Lcn2 (lipocalin 2): marker via orthology, IEA based on LCN2 (Hsa)
- Ptpn1 (protein tyrosine phosphatase, non-receptor type 1): implicated via orthology, IEA based on PTPN1 (Hsa)
- Cyp3a13 (cytochrome P450, family 3, subfamily a, polypeptide 13): implicated via orthology, IEA based on CYP3A5 (Hsa)
- Rgs5 (regulator of G-protein signaling 5): implicated via orthology, IEA based on RGS5 (Hsa)
- Cyp3a44 (cytochrome P450, family 3, subfamily a, polypeptide 44): implicated via orthology, IEA based on CYP3A5 (Hsa)
- Hsd11b1 (hydroxysteroid 11-beta dehydrogenase 1): implicated via orthology, IEA based on HSD11B1 (Hsa)
- Ece1 (endothelin converting enzyme 1): implicated via orthology, IEA based on ECE1 (Hsa)
- Ren1 (renin 1 structural): implicated via orthology, IEA based on REN (Hsa)
- Rbp4 (retinol binding protein 4, plasma): marker via orthology, IEA based on RBP4 (Hsa)
- Cyp3a59 (cytochrome P450, family 3, subfamily a, polypeptide 59): implicated via orthology, IEA based on CYP3A5 (Hsa)

Shown not to apply (1):
- Tnfrsf1b (tumor necrosis factor receptor superfamily, member 1b): not implicated, TAS (Tnfrsf1b<tm1Imx>) PMID:9551933

Identifier: DOID:10825
Synonyms: EHT; idiopathic hypertension; primary hypertension
Parent terms: is a hypertension
